Gene set: regulation of cell cycle checkpoint
Species: Homo sapiens
Database: Harmonizome dataset GO Biological Process Annotations 2025
Description: Any process that modulates the frequency, rate or extent of cell cycle checkpoint. (Gene Ontology, GO_1901976)
Link: http://amigo.geneontology.org/amigo/term/GO:1901976
Set type: biological process
Association: gene-biological process associations from curated gene annotations
Measurement: association by literature curation

Genes (12):
CRY1 BRCA1 BARD1 FEM1B POLR1B BRCA2 RAD51 WDR76 BABAM2 RFWD3 BRCC3 ETAA1
